2,6-Pyridinedicarboxylic acid
Homo sapiens, DSigDB

Evidence: PubChem bioassay activity

Targets (3):
- DLD (dihydrolipoamide dehydrogenase)
- GAPDH (glyceraldehyde-3-phosphate dehydrogenase)
- MPI (mannose phosphate isomerase)
